Organism: Homo sapiens
Source: Enrichr library DisGeNET
Set type: genes associated with a disease
Resource: https://www.disgenet.org

Genes (10):
- ABCB1 (ATP binding cassette subfamily B member 1)
- EGFR (epidermal growth factor receptor)
- EPCAM (epithelial cell adhesion molecule)
- ERBB2 (erb-b2 receptor tyrosine kinase 2)
- FGFR2 (fibroblast growth factor receptor 2)
- FOXP3 (forkhead box P3)
- PGR (progesterone receptor)
- RASSF1 (Ras association domain family member 1)
- TBC1D9 (TBC1 domain family member 9)
- TP53 (tumor protein p53)

Set: Recurrent Endometrial Cancer
